translation initiation factor activity
Caenorhabditis elegans, Gene Ontology annotations

Functions in the initiation of ribosome-mediated translation of mRNA into a polypeptide.

Identifier: GO:0003743
Parent terms: is a translation factor activity
Aspect: molecular function
Evidence codes: IBA biological aspect of ancestor; IEA electronic annotation; ISS sequence or structural similarity; NAS non-traceable author statement

Genes annotated directly (4):
- ZC443.3 (Glutamic acid-rich protein-like): contributes to, IBA
- eif-2Balpha (Translation initiation factor eIF2B subunit alpha): contributes to, IBA
- eif-3.D (Eukaryotic translation initiation factor 3 subunit D): contributes to, IBA; ISS PMID:9341143 | enables, IEA
- eif-3.B (Eukaryotic translation initiation factor 3 subunit B): contributes to, IBA | enables, IEA; ISS

Genes annotated directly: contributes to, IBA | enables, IEA (9):
- eif-3.E (Eukaryotic translation initiation factor 3 subunit E)
- C03H5.5 (TPR_REGION domain-containing protein)
- eif-3.H (Eukaryotic translation initiation factor 3 subunit H)
- egl-45 (Eukaryotic translation initiation factor 3 subunit A)
- eif-3.C (Eukaryotic translation initiation factor 3 subunit C)
- eif-3.K (Eukaryotic translation initiation factor 3 subunit K)
- eif-3.L (Eukaryotic translation initiation factor 3 subunit L)
- cif-1 (COP9/Signalosome and eIF3 complex-shared subunit 1)
- eif-3.F (Eukaryotic translation initiation factor 3 subunit F)

Genes annotated directly: enables, IEA; IBA (14):
eif-2A, eif-3.I, ife-5, C37C3.2, ife-2, eif-1, eif-2beta, eif-2alpha, ife-3, eif-2D, eif-3.G, eif-1.A, ife-1, ife-4

Genes annotated directly: enables, IEA (4):
- eif-3.J (Eukaryotic translation initiation factor 3 30 kDa subunit)
- eif-6 (Eukaryotic translation initiation factor 6)
- Y47D3A.21 (Density-regulated protein homolog)
- ZK856.11 (putative RNA-binding protein EIF1AD)

Genes annotated directly: enables, IBA (10):
- mxt-1 (Eukaryotic translation initiation factor 4E-binding protein Mextli homolog)
- eif-2Bdelta (Translation initiation factor eIF2B subunit delta)
- eif-2Bbeta (Translation initiation factor eIF2B subunit beta)
- eif-2Bgamma (Translation initiation factor eIF2B subunit gamma)
- eif-2Bepsilon (Translation initiation factor eIF2B subunit epsilon)
- F46B6.6 (Tr-type G domain-containing protein)
- eif-2gamma (protein-synthesizing GTPase)
- iffb-1 (Eukaryotic translation initiation factor 5B)
- ifg-1 (MIF4G domain-containing protein)
- C11D2.7 (PUA domain-containing protein)

Complexes and other annotated entities (1):
- Eukaryotic translation initiation factor 4E-Mxt complex: enables, NAS PMID:26294658
